microRNA set: dopamine metabolic process
Species: Mus musculus
Database: miEAA, miRPathDB GO Biological process mature

microRNAs (1):
- mmu-miR-3062-5p
